nuclear envelope
Gallus gallus, Gene Ontology annotations

The double lipid bilayer that encloses the nucleus, separating its contents from the cytoplasm. It consists of an inner and outer nuclear membrane, with an intermembrane space (20-40 nm wide, also called the perinuclear space) between them. The envelope is supported by the nuclear lamina and contains nuclear pore complexes, which regulate molecular transport.

Identifier: GO:0005635
Parent terms: is a organelle envelope; part of nucleus; part of endomembrane system
Child terms with annotated genes: nuclear envelope lumen (6); nuclear pore (56); nuclear lamina (9); nuclear membrane (170); microtubule organizing center attachment site (19); nuclear membrane protein complex (19)
Aspect: cellular component
Evidence codes: IBA biological aspect of ancestor; IDA direct assay; IEA electronic annotation; ISS sequence or structural similarity

Genes annotated directly (16):
- FXR1 (FMR1 autosomal homolog 1): is active in, IEA
- SLC11A1 (solute carrier family 11 member 1): located in, IDA PMID:17932044
- A0A8V0X293: colocalizes with, IBA
- LMNB2 (lamin B2): located in, IEA; ISS
- CHMP4B (charged multivesicular body protein 4B): is active in, IBA | located in, ISS
- NUP42 (nucleoporin 42): colocalizes with, IBA
- CHMP7 (charged multivesicular body protein 7): is active in, IBA | located in, IEA; ISS
- CHMP2A (charged multivesicular body protein 2A): located in, IEA; ISS
- FAM105A (family with sequence similarity 105 member A): colocalizes with, IEA
- ATR (ATR serine/threonine kinase): is active in, IEA | located in, IEA
- LEMD2 (LEM domain containing 2): colocalizes with, IEA | is active in, IBA
- MTMR8 (myotubularin related protein 8): is active in, IBA | located in, IEA; ISS
- MTOR (mechanistic target of rapamycin): part of, IEA
- INSR (insulin receptor): colocalizes with, IEA
- LMNB1 (lamin B1): colocalizes with, IEA | located in, IEA; ISS
- GLE1 (GLE1 RNA export mediator): part of, IEA

Genes annotated directly: located in, IEA (89):
- A0A8V0XFG4
- A0A8V0XJN8
- A0A8V0XMZ4
- A0A8V0XSA0
- A0A8V0YZ16
- A0A8V0Z9W4
- A0A8V0ZKV7
- A0A8V0ZMC9
- A0A8V0ZVF4
- AAAS (aladin WD repeat nucleoporin)
- AGPAT3 (1-acylglycerol-3-phosphate O-acyltransferase 3)
- AGPAT5 (1-acylglycerol-3-phosphate O-acyltransferase 5)
- AHCTF1 (AT-hook containing transcription factor 1)
- AKAP6 (A-kinase anchoring protein 6)
- ANXA11 (annexin A11)
- BICD2 (BICD cargo adaptor 2)
- BNIP1 (BCL2 interacting protein 1)
- BNIP2 (BCL2 interacting protein 2)
- BROX (BRO1 domain and CAAX motif containing)
- C12orf43 (C12orf43 homolog)
- CALR (calreticulin)
- CALR3 (calreticulin 3)
- CDK2 (cyclin dependent kinase 2)
- CENPF (centromere protein F)
- CLGN (calmegin)
- DST (dystonin)
- FAF1 (Fas associated factor 1)
- FANCL (Fanconi anemia complementation group L)
- GPER1 (G protein-coupled estrogen receptor 1)
- GPX4 (glutathione peroxidase 4)
- IST1 (IST1, ESCRT-III associated factor)
- ITPR1 (inositol 1,4,5-trisphosphate receptor type 1)
- ITSN1 (intersectin 1)
- KPNB1 (karyopherin subunit beta 1)
- LBR (lamin B receptor)
- LMNAL (lamin A/C like)
- LRRC59 (leucine rich repeat containing 59)
- MAD1L1 (MAD1 mitotic arrest deficient like 1)
- MNS1 (meiosis specific nuclear structural 1)
- MTA1 (metastasis associated 1)
- NAPEPLD (N-acyl phosphatidylethanolamine phospholipase D)
- NDC1 (NDC1 transmembrane nucleoporin)
- NELL1 (neural EGFL like 1)
- NPC1 (NPC intracellular cholesterol transporter 1)
- NUP107 (nucleoporin 107)
- NUP133 (nucleoporin 133)
- NUP153 (nucleoporin 153)
- NUP155 (nucleoporin 155)
- NUP188 (nucleoporin 188)
- NUP205 (nucleoporin 205)
- NUP210 (nucleoporin 210)
- NUP214 (nucleoporin 214)
- NUP35 (nucleoporin 35)
- NUP43 (nucleoporin 43)
- NUP50 (nucleoporin 50)
- NUP54 (nucleoporin 54)
- NUP58 (nucleoporin 58)
- NUP62CL (nucleoporin 62 C-terminal like)
- NUP85 (nucleoporin 85)
- NUP88 (nucleoporin 88)
- NUP98 (nucleoporin 98)
- OIT3 (oncoprotein induced transcript 3)
- PAFAH1B1 (platelet activating factor acetylhydrolase 1b regulatory subunit 1)
- PARP1 (poly(ADP-ribose) polymerase 1)
- PARP11 (poly(ADP-ribose) polymerase family member 11)
- PLA2G4A (phospholipase A2 group IVA)
- PRKCZ (protein kinase C zeta)
- RAB40B (RAB40B, member RAS oncogene family)
- RAE1 (ribonucleic acid export 1)
- RANGAP1 (Ran GTPase activating protein 1)
- RBM15B (RNA binding motif protein 15B)
- RNF180 (ring finger protein 180)
- RNF43 (ring finger protein 43)
- ROGDI (rogdi homolog)
- RTCB (RNA 2',3'-cyclic phosphate and 5'-OH ligase)
- S100A6 (S100 calcium binding protein A6)
- SEH1L (SEH1 like nucleoporin)
- SIRT1 (sirtuin 1)
- SMPD4 (sphingomyelin phosphodiesterase 4)
- SYNE3 (spectrin repeat containing nuclear envelope family member)
- TERB1 (telomere repeat binding bouquet formation protein 1)
- TMEM43 (transmembrane protein 43)
- TMPO (thymopoietin)
- TNKS2 (tankyrase 2)
- TOR1AIP1 (torsin A interacting protein 1)
- TOR1AIP2 (torsin 1A interacting protein 2)
- TPR (translocated promoter region, nuclear basket protein)
- VRK2 (VRK serine/threonine kinase 2)
- WDFY3 (WD repeat and FYVE domain containing 3)

Genes annotated directly: is active in, IBA (31):
LOC107055859 IPO9 NEMP2 PARP8 IPO8 IPO7 LOC769743 IPO11 LOC776146 LOC121106505 CHMP4C LOC417192 CHMP6 CHMP5 LOC121109925 TOR3A TOR2A LOC121109782 LOC107050168 LOC121112056 LOC107055873 LOC101751416 PARP6 LOC770405 LTC4S
LOC121108352 MGST3 IPO13 A0A8V0ZDX1 LOC101750973 TOR4A

Genes annotated directly: is active in, IBA | located in, IEA (13):
ALOX5 BNIP3 LEMD3 MTMR6 NEMP1 PARP16 SLC22A18 SUN1 SUN2 SYNE2 TNPO3 TOR1A TOR1B

Genes annotated directly: located in, ISS; IEA (5):
- DNASE1 (deoxyribonuclease 1)
- LMNA (lamin A/C)
- RAN (RAN, member RAS oncogene family)
- SIGMAR1 (sigma non-opioid intracellular receptor 1)
- TMEM170A (transmembrane protein 170A)

Further genes annotated to more specific terms (137):
- A0A8V0YSP1
- A0A8V0Z6Z5
- A0A8V0ZNS2
- ADRA1B (adrenoceptor alpha 1B)
- ADRA1D (adrenoceptor alpha 1D)
- AK9 (adenylate kinase 9)
- ALOX5AP (arachidonate 5-lipoxygenase activating protein)
- AMBP (alpha-1-microglobulin/bikunin precursor)
- APP (amyloid beta precursor protein)
- AQP1 (aquaporin 1)
- ATP1B4 (ATPase Na+/K+ transporting family member beta 4)
- BCL2 (BCL2 apoptosis regulator)
- BCL2L1 (BCL2 like 1)
- CACYBP (calcyclin binding protein)
- CANX (calnexin)
- CASC3 (cancer susceptibility candidate 3)
- CASK (calcium/calmodulin dependent serine protein kinase)
- CCND2 (cyclin D2)
- CD2AP (CD2 associated protein)
- CEMIP (cell migration inducing hyaluronan binding protein)
- CEPT1 (choline/ethanolamine phosphotransferase 1)
- CERS2 (ceramide synthase 2)
- CHMP1B (charged multivesicular body protein 1B)
- CHMP2B (charged multivesicular body protein 2B)
- CHMP3 (charged multivesicular body protein 3)
- CLK1 (CDC like kinase 1)
- CNEP1R1 (CTD nuclear envelope phosphatase 1 regulatory subunit 1)
- CPNE1 (copine 1)
- CPTP (ceramide-1-phosphate transfer protein)
- CUEDC2 (CUE domain containing 2)
- DHCR7 (7-dehydrocholesterol reductase)
- DHX37 (DEAH-box helicase 37)
- DISP3 (dispatched RND transporter family member 3)
- DNAJB12 (DnaJ heat shock protein family (Hsp40) member B12)
- DNAJB2 (DnaJ heat shock protein family (Hsp40) member B2)
- DTX2 (deltex E3 ubiquitin ligase 2)
- EGFR (epidermal growth factor receptor)
- EIF6 (eukaryotic translation initiation factor 6)
- ENY2 (ENY2, transcription and export complex 2 subunit)
- ERBIN (erbb2 interacting protein)
- ERN1 (endoplasmic reticulum to nucleus signaling 1)
- FZR1 (fizzy/cell division cycle 20 related 1)
- GCH1 (GTP cyclohydrolase 1)
- GCHFR (GTP cyclohydrolase I feedback regulator)
- GHRHR (growth hormone releasing hormone receptor)
- GRK5 (G protein-coupled receptor kinase 5)
- GTF3C3 (general transcription factor IIIC subunit 3)
- HABP4 (hyaluronan binding protein 4)
- HLCS (holocarboxylase synthetase)
- IGF2R (insulin like growth factor 2 receptor)
- INPP4A (inositol polyphosphate-4-phosphatase type I A)
- INTS2 (integrator complex subunit 2)
- IPO5 (importin 5)
- ITPRIP (inositol 1,4,5-trisphosphate receptor interacting protein)
- KDR (kinase insert domain receptor)
- KLHDC2 (kelch domain containing 2)
- KPNA2 (karyopherin subunit alpha 2)
- LOC776067 (E3 SUMO-protein ligase RanBP2-like)
- LTC4SL (leukotriene C4 synthase)
- LYPLA1 (lysophospholipase 1)
- MACO1 (macoilin 1)
- MAD2L1 (mitotic arrest deficient 2 like 1)
- MAD2L1BP (MAD2L1 binding protein)
- MAJIN (membrane anchored junction protein)
- MCM3AP (minichromosome maintenance complex component 3 associated protein)
- MINDY3 (MINDY lysine 48 deubiquitinase 3)
- MKL1 (megakaryoblastic leukemia (translocation) 1)
- MYO6 (myosin VI)
- MYORG (myogenesis regulating glycosidase)
- NAV3 (neuron navigator 3)
- NOC4L (nucleolar complex associated 4 homolog)
- NR4A1 (nuclear receptor subfamily 4 group A member 1)
- NUP160 (nucleoporin 160)
- NUP210L (nucleoporin 210 like)
- NUP37 (nucleoporin 37)
- NUP93 (nucleoporin 93)
- NUTF2 (nuclear transport factor 2)
- NXT2 (nuclear transport factor 2 like export factor 2)
- OSBPL3 (oxysterol binding protein like 3)
- OSBPL6 (oxysterol binding protein like 6)
- OSBPL7 (oxysterol binding protein like 7)
- OSBPL8 (oxysterol binding protein like 8)
- PCID2 (PCI domain containing 2)
- PCNA (proliferating cell nuclear antigen)
- PHF11 (PHD finger protein 11)
- PLCB1 (phospholipase C beta 1)
- PLRG1 (pleiotropic regulator 1)
- POM121C (POM121 transmembrane nucleoporin C)
- PRICKLE1 (prickle planar cell polarity protein 1)
- PSEN1 (presenilin 1)
- PSEN2 (presenilin 2)
- PTGDS (prostaglandin D2 synthase 21kDa (brain))
- RAB33A (RAB33A, member RAS oncogene family)
- RANBP1 (RAN binding protein 1)
- RANBP3 (RAN binding protein 3)
- RANBP3L (RAN binding protein 3 like)
- RBM15 (RNA binding motif protein 15)
- RIF1 (replication timing regulatory factor 1)
- RNF13 (ring finger protein 13)
- RNF6 (ring finger protein 6)
- RRP12 (ribosomal RNA processing 12 homolog)
- RTEL1 (regulator of telomere elongation helicase 1)
- SDCBP (syndecan binding protein)
- SEC13 (SEC13 homolog, nuclear pore and COPII coat complex component)
- SENP2 (SUMO specific peptidase 2)
- SETBP1 (SET binding protein 1)
- SHISA5 (shisa family member 5)
- SLC22A3 (solute carrier family 22 member 3)
- SLC30A1 (solute carrier family 30 member 1)
- SMOX (spermine oxidase)
- SORL1 (sortilin related receptor 1)
- SORT1 (sortilin 1)
- SPAST (spastin)
- STX1A (syntaxin 1A)
- SUMO1 (small ubiquitin-like modifier 1)
- TAF3 (TATA-box binding protein associated factor 3)
- TBC1D20 (TBC1 domain family member 20)
- TET1 (tet methylcytosine dioxygenase 1)
- TMC6 (transmembrane channel like 6)
- TMEM120A (transmembrane protein 120A)
- TMEM120B (transmembrane protein 120B)
- TMEM168 (transmembrane protein 168)
- TMEM18 (transmembrane protein 18)
- TMEM201 (transmembrane protein 201)
- TMEM38A (transmembrane protein 38A)
- TMEM53 (transmembrane protein 53)
- TMEM97 (transmembrane protein 97)
- TMX4 (thioredoxin related transmembrane protein 4)
- TNRC18 (trinucleotide repeat containing 18)
- TXLNG (taxilin gamma)
- UNC50 (unc-50 inner nuclear membrane RNA binding protein)
- WNT3A (Wnt family member 3A)
- XPO4 (exportin 4)
- XPO7 (exportin 7)
- XPOT (exportin for tRNA)
- ZBED1 (zinc finger BED-type containing 1)
- ZC3HC1 (zinc finger C3HC-type containing 1)
